# Ascending aorta dilatation

Organism: Homo sapiens
Source: DisGeNET, all sources
Class: Anatomical Abnormality

Score below 0.1, mostly text-mined (7):
- AGT (angiotensinogen)
- ELN (elastin)
- FBN1 (fibrillin 1)
- MMP2 (matrix metallopeptidase 2)
- RAP1GDS1 (Rap1 GTPase-GDP dissociation stimulator 1)
- TGFB1 (transforming growth factor beta 1)
- MIR718 (microRNA 718)

UMLS: C0345049
